GO term: 3',5'-cyclic-nucleotide phosphodiesterase activity
Species: Mus musculus
Database: Gene Ontology annotations
Description: Catalysis of the reaction: a nucleoside 3',5'-cyclic phosphate + H2O = a nucleoside 5'-phosphate.
Identifier: GO:0004114
Synonyms: 3',5' cyclic-nucleotide phosphodiesterase activity
Parent terms: is a cyclic-nucleotide phosphodiesterase activity
Child terms with annotated genes: 3',5'-cyclic-AMP phosphodiesterase activity (23); 3',5'-cGMP-stimulated cyclic-nucleotide phosphodiesterase activity (3); 3',5'-cGMP-inhibited cyclic-nucleotide phosphodiesterase activity (1); 3',5'-cyclic-GMP phosphodiesterase activity (23)
Aspect: molecular function
Evidence codes: EXP inferred from experiment; IDA direct assay; IEA electronic annotation; IMP mutant phenotype; ISO sequence orthology; ISS sequence or structural similarity

Genes annotated directly (9):
- Pde10a (phosphodiesterase 10A): enables, IDA PMID:10359840; IMP PMID:27058446; IEA; ISO
- Pde1a (phosphodiesterase 1A, calmodulin-dependent): enables, EXP PMID:15901640; IEA; ISO
- Pde1b (phosphodiesterase 1B, Ca2+-calmodulin dependent): enables, IEA; ISS; ISO
- Pde1c (phosphodiesterase 1C): enables, EXP PMID:8810348; IEA; ISO
- Pde2a (phosphodiesterase 2A, cGMP-stimulated): enables, EXP PMID:21724846; IEA; ISO
- Pde3a (phosphodiesterase 3A, cGMP inhibited): enables, EXP PMID:11420239; IEA; ISO
- Pde3b (phosphodiesterase 3B, cGMP-inhibited): enables, EXP PMID:10454575; IEA; ISO
- Pde4d (phosphodiesterase 4D, cAMP specific): enables, IDA (part of cAMP/PKA signal transduction) PMID:10518565; IEA
- Pde5a (phosphodiesterase 5A, cGMP-specific): enables, IMP (occurs in ovary) PMID:19474061; IEA

Genes annotated directly: enables, IEA (14):
- Pde11a (phosphodiesterase 11A)
- Pde4a (phosphodiesterase 4A, cAMP specific)
- Pde4b (phosphodiesterase 4B, cAMP specific)
- Pde4c (phosphodiesterase 4C, cAMP specific)
- Pde6a (phosphodiesterase 6A, cGMP-specific, rod, alpha)
- Pde6b (phosphodiesterase 6B, cGMP, rod receptor, beta polypeptide)
- Pde6c (phosphodiesterase 6C, cGMP specific, cone, alpha prime)
- Pde6g (phosphodiesterase 6G, cGMP-specific, rod, gamma)
- Pde6h (phosphodiesterase 6H, cGMP-specific, cone, gamma)
- Pde7a (phosphodiesterase 7A)
- Pde7b (phosphodiesterase 7B)
- Pde8a (phosphodiesterase 8A)
- Pde8b (phosphodiesterase 8B)
- Pde9a (phosphodiesterase 9A)

Further genes annotated to more specific terms (3):
Enpp1 Pde6d Prune1
